positive regulation of AMPA glutamate receptor clustering (GO:1904719)
Mus musculus, miEAA, GO Annotations indirect mature

microRNAs (38):
mmu-let-7b-5p mmu-miR-130a-3p mmu-miR-130b-3p mmu-miR-148a-3p mmu-miR-148b-3p mmu-miR-149-5p mmu-miR-152-3p mmu-miR-1968-5p mmu-miR-19a-3p mmu-miR-19b-3p mmu-miR-1b-5p mmu-miR-24-3p mmu-miR-297b-3p mmu-miR-301a-3p mmu-miR-301b-3p mmu-miR-30e-5p mmu-miR-344d-3p mmu-miR-344e-3p mmu-miR-410-3p mmu-miR-425-5p mmu-miR-466a-3p mmu-miR-466b-3p mmu-miR-466c-3p mmu-miR-466d-3p mmu-miR-466e-3p
mmu-miR-466m-3p mmu-miR-466o-3p mmu-miR-466p-3p mmu-miR-467g mmu-miR-5098 mmu-miR-541-5p mmu-miR-590-3p mmu-miR-669f-3p mmu-miR-721 mmu-miR-743a-3p mmu-miR-743b-3p mmu-miR-7b-5p mmu-miR-9-5p
